# PIM1 human kinase ARCHS4 coexpression

Organism: Homo sapiens
Source: Enrichr library ARCHS4 Kinases Coexp
Set type: genes whose expression correlates most with the named gene across public RNA-seq samples
Resource: http://amp.pharm.mssm.edu/archs4

Genes (299):
ABCA7, ABCB10, ABCB10P4, AC104131.1, ADAM8, ADAMTS14, ADAMTSL4, ADCY7, ADGRE2, ADGRE5, ADIPOR1, AKNA, ALAS2, ALDH1A2, ANK1, ANP32B, AP5B1, ARAP1, ARHGAP25, ARHGAP27, ARHGAP30, ARHGAP4, ARHGAP45, ARHGAP9, ARHGEF1,
ARHGEF2, ARRB2, ARRDC2, ATP11B, ATP2A3, ATXN2L, BAZ2A, BCL2L1, BCL3, BLVRB, BMP2K, BTK, C11orf21, CCDC88B, CCND3, CD53, CDC42SE1, CHST11, CISH, CIZ1, CNPPD1, CPED1, CPOX, CR1L, CREG1,
CSF2RB, CSK, CT55, CTCFL, CTSS, CYBA, CYP2F2P, CYTH1, CYTH4, DCAF12, DCAF15, DEF6, DENND4B, DIAPH1, DMTN, DNM2, DOCK2, DOCK8, DPP7, DSCR4, DSCR8, E2F4, EFHD2, EHBP1L1, EHD1,
EIF2AK1, EML3, EPB41, EPB42, ERMAP, FAM117A, FAM178B, FAM78A, FBRS, FBXO7, FECH, FERMT3, FGD3, FLOT2, FMNL1, FOXO4, FURIN, FZR1, GAGE1, GATA1, GBGT1, GBP2, GMIP, GMPR, GPSM3,
GRK2, GRK6, GS1-600G8.4, GTPBP2, GYPA, GYPC, HBA1, HBBP1, HBE1, HBG1, HBG2, HBQ1, HCK, HCLS1, HEMGN, HIRA, HK1, HLA-E, HMBS, HPS1, ICAM3, ICAM5, IKZF1, IL10RA, INPP5D,
ISY1-RAB43, ITGB2, JAML, KCNAB2, KCNH2, KEL, KHNYN, KLF13, LAPTM5, LCP1, LCP2, LDB1, LILRB2, LILRB3, LIMD2, LPIN2, LRCH4, LYL1, LYN, MAN2A2, MAP2K3, MAPK1, MAPKAPK2, MARCHF8, MCL1,
MED12, MED15, MED25, MSN, MYO1F, MYO1G, MYO9B, NADK, NATD1, NBEAL2, NCF2, NCF4, NCKAP1L, NCOA4, NFE2, NFKB2, NMU, NRROS, NUDT4B, NUDT4P2, NUP210, NUP214, OGFR, OR2W3, OR51B4,
OR51B5, OSBP2, OSCAR, PARP12, PARVG, PBX2, PHF19, PHOSPHO1, PICALM, PIK3CD, PIK3R5, PIM3, PKLR, PLCB2, PPIL2, PPM1F, PPM1M, PPP1R18, PPP6R1, PRAME, PRKCB, PRKCD, PSTPIP1, PSTPIP2, PTK2B,
PTPN6, PTPRC, R3HDM4, RAC2, RANBP10, RASAL3, RASGRP2, RASSF5, RBM38, RCSD1, RELB, RELT, REXO1, RGS14, RHAG, RHOG, RHOXF2, RILP, RNF10, RNF166, RNPEPL1, RPL23AP42, RPL23AP47, RPS6KA1, SAGE1,
SAMSN1, SBNO2, SH3BP1, SHKBP1, SIPA1, SLC25A37, SLC25A39, SLC38A5, SLC6A6, SLC6A8, SMAP2, SMIM1, SNX20, SPI1, SPN, SPTA1, SPTB, SSX1, STAT5A, STAT5B, STAT6, STK11, STK40, STX11, STXBP2,
SUN2, TAL1, TALDO1, TBC1D10C, TBC1D22B, TCIRG1, TESC, TGFB1, THEMIS2, TLN1, TLR8, TMC6, TMC8, TMCC2, TMEM273, TMEM86B, TNFRSF1B, TNIP1, TOP3B, TRAPPC10, TRIM10, TRIM58, TRPV2, TSC22D4, TSPO2,
TYK2, UBAC1, UBALD2, UBXN6, UNC13D, USP15, USP20, VASP, VAV1, VENTXP3, VSIR, VWDE, WAS, WASH2P, WDR26, WDR81, WDTC1, WIPF1, XAB2, XK, XKR3, XPO6, XPO7, YOD1
